Organism: Homo sapiens
Source: Enrichr library Pfam Domains 2019
Set type: genes whose proteins contain a domain or belong to a family
Resource: https://pfam.xfam.org/

Genes (75):
ADGRE1 ADGRE2 ADGRE3 ADGRE4P ADGRE5 ADGRL4 BMP1 CCBE1 CD93 COMP CRELD1 CRELD2 CRTAC1 CUBN EFEMP1 EFEMP2 EGF EGFL6 EGFL7 EGFL8 FAT4 FBLN1 FBLN2 FBLN5 FBLN7
FBN1 FBN2 FBN3 GAS6 HEG1 HMCN1 HMCN2 JAG1 JAG2 LDLR LRP1 LRP1B LRP2 LTBP1 LTBP2 LTBP3 LTBP4 MASP2 MATN2 MEGF6 MEGF8 NELL1 NELL2 NID1 NID2
NOTCH1 NOTCH2 NOTCH2NLA NOTCH2NLB NOTCH2NLC NOTCH3 NOTCH4 NPNT PROS1 SCUBE1 SCUBE2 SCUBE3 SUSD1 SVEP1 THBD THBS2 THBS3 THBS4 TLL1 TLL2 TPO UMOD UMODL1 VLDLR VWCE

Set: EGF CA
